# anterior uveitis

Organism: Homo sapiens
Source: Alliance of Genome Resources disease annotations
Evidence codes: IAGP association of genotype and phenotype; IDA direct assay; IEA electronic annotation; IEP expression pattern; IMP mutant phenotype

Inflammation of the anterior uvea comprising the iris, angle structures, and the ciliary body. Manifestations of this disorder include ciliary injection, exudation into the anterior chamber, iris changes, and adhesions between the iris and lens (posterior synechiae). Intraocular pressure may be increased or reduced.

Associated genes (20):
- CFB (complement factor B): marker, IEP PMID:6610667 | implicated, IAGP PMID:22714898
- HLA-B (major histocompatibility complex, class I, B): implicated, IAGP PMID:16899524; IAGP PMID:12198697
- IL1RN (interleukin 1 receptor antagonist): implicated, IAGP PMID:17005410; IMP PMID:19693263 | marker via orthology, IEA based on Il1rn (Rno)
- CD59 (CD59 molecule (CD59 blood group)): implicated via orthology, IEA based on Cd59b (Rno)
- THBD (thrombomodulin): implicated, IDA PMID:22001200
- C3 (complement C3): marker via orthology, IEA based on C3 (Rno) | marker, IEP PMID:6610667
- CCL3 (C-C motif chemokine ligand 3): marker via orthology, IEA based on Ccl3 (Rno)
- TNF (tumor necrosis factor): implicated, IAGP PMID:15851552
- CCR1 (C-C motif chemokine receptor 1): marker via orthology, IEA based on Ccr1 (Rno)
- NOS2 (nitric oxide synthase 2): marker via orthology, IEA based on Nos2 (Rno)
- TLR2 (toll like receptor 2): implicated, IDA PMID:17389503
- CCL18 (C-C motif chemokine ligand 18): marker via orthology, IEA based on Ccl3 (Rno)
- AKR1B1 (aldo-keto reductase family 1 member B): implicated via orthology, IEA based on Akr1b1 (Rno)
- CCL2 (C-C motif chemokine ligand 2): marker via orthology, IEA based on Ccl2 (Rno) | implicated, IAGP PMID:16280979; IAGP PMID:16950632 | marker, IEP PMID:9426952
- CFH (complement factor H): implicated, IAGP PMID:22714898
- CCR5 (C-C motif chemokine receptor 5): marker via orthology, IEA based on Ccr5 (Rno)
- SERPINF1 (serpin family F member 1): marker via orthology, IEA based on Serpinf1 (Rno)
- TLR4 (toll like receptor 4): implicated, IDA PMID:17389503
- CCL3L1 (C-C motif chemokine ligand 3 like 1): marker via orthology, IEA based on Ccl3 (Rno)
- CCL3L3 (C-C motif chemokine ligand 3 like 3): marker via orthology, IEA based on Ccl3 (Rno)

Shown not to apply (2):
- C2 (complement C2): not implicated, IAGP PMID:22714898
- CFB : not implicated, IAGP PMID:22714898

Further genes annotated to more specific terms (55):
- SOD1 (superoxide dismutase 1)
- ITGAM (integrin subunit alpha M)
- HLA-DQB1 (major histocompatibility complex, class II, DQ beta 1)
- PON1 (paraoxonase 1)
- HLA-DRB1 (major histocompatibility complex, class II, DR beta 1)
- CRP (C-reactive protein)
- ICAM1 (intercellular adhesion molecule 1)
- SLC11A1 (solute carrier family 11 member 1)
- VWF (von Willebrand factor)
- IL21R (interleukin 21 receptor)
- NOS3 (nitric oxide synthase 3)
- TGFB1 (transforming growth factor beta 1)
- IL10 (interleukin 10)
- EDN1 (endothelin 1)
- ABCB1 (ATP binding cassette subfamily B member 1)
- CPB2 (carboxypeptidase B2)
- ADIPOQ (adiponectin, C1Q and collagen domain containing)
- NOD2 (nucleotide binding oligomerization domain containing 2)
- FUT2 (fucosyltransferase 2 (H blood group))
- DHCR7 (7-dehydrocholesterol reductase)
- CYP1A1 (cytochrome P450 family 1 subfamily A member 1)
- IL1B (interleukin 1 beta)
- ITGA2 (integrin subunit alpha 2)
- NAT2 (N-acetyltransferase 2)
- HMOX1 (heme oxygenase 1)
- IL6 (interleukin 6)
- PROZ (protein Z, vitamin K dependent plasma glycoprotein)
- FAS (Fas cell surface death receptor)
- MIR155 (microRNA 155)
- TNFRSF1A (TNF receptor superfamily member 1A)
- MBL2 (mannose binding lectin 2)
- MMP9 (matrix metallopeptidase 9)
- IL17A (interleukin 17A)
- VIM (vimentin)
- IFNG (interferon gamma)
- STAT4 (signal transducer and activator of transcription 4)
- IL18 (interleukin 18)
- IRF8 (interferon regulatory factor 8)
- PTPN22 (protein tyrosine phosphatase non-receptor type 22)
- FCGR3A (Fc gamma receptor IIIa)
- IL1A (interleukin 1 alpha)
- IKBKG (inhibitor of nuclear factor kappa B kinase regulatory subunit gamma)
- CTLA4 (cytotoxic T-lymphocyte associated protein 4)
- ACE (angiotensin I converting enzyme)
- CD40LG (CD40 ligand)
- VEGFA (vascular endothelial growth factor A)
- VDR (vitamin D receptor)
- MMP2 (matrix metallopeptidase 2)
- TLR3 (toll like receptor 3)
- IL2 (interleukin 2)
- STAT3 (signal transducer and activator of transcription 3)
- IL4 (interleukin 4)
- IL23R (interleukin 23 receptor)
- CAT (catalase)
- SERPINE1 (serpin family E member 1)

Identifier: DOID:1407
Parent terms: is a panuveitis
Child terms with annotated genes: Behcet's disease (62); iridocyclitis (4)
